# estrogen receptor-negative breast cancer

Organism: Rattus norvegicus
Source: Alliance of Genome Resources disease annotations
Evidence codes: IEA electronic annotation

A hormone receptor-negative breast cancer that is characterized by the absence of estrogen receptors.

Associated genes (1):
- Cyb5r3 (cytochrome b5 reductase 3): marker via orthology, IEA based on CYB5R3 (Hsa)

Identifier: DOID:0060076
Parent terms: is a hormone receptor-negative breast cancer
